hsa-miR-195
Homo sapiens, Harmonizome dataset TargetScan Predicted Conserved microRNA Targets

Link: http://www.targetscan.org/cgi-bin/targetscan/vert_70/targetscan.cgi?mirg=hsa-miR-195
Set type: microRNA
Association: target gene-microRNA associations predicted using conserved miRNA seed sequences
Measurement: association by computational motif search

Genes (1259):
SEL1L3, CD28, AQP11, FZD10, HELZ, CBX2, YRDC, KIF21A, PRDM4, SMAD7, ASH1L, PIP4P2, GALNT13, KCNK10, FGF2, VEGFA, TENM2, STK33, TMC7, KIF23, ZBTB34, CCNE1, PLAG1, RBM6, SIRT4,
SLC20A2, PEX13, TMEM100, ATXN2, WNT3A, ATXN7L2, N4BP1, USP25, BTAF1, RS1, TNFSF13B, PHKA1, CFAP45, PTH, SYT10, LSM11, ZMYM2, RIC1, MGAT4A, CD2AP, MOB4, EPHA7, KDSR, POLR3F, GLT1D1,
HSPE1-MOB4, ZNF622, SALL1, DCLK1, TMEM74B, OMG, EMC4, KLHDC8B, CDK17, NAPG, SMURF1, RPS6KA6, C1orf21, C12orf76, SLC2A14, KATNAL1, SLC35G1, SON, SYDE2, WIPI2, RBM12, LINC01565, DMTF1, CDC37L1, NHLRC2,
SLC11A2, CHEK1, SLC2A3, SIPA1L2, SKIL, GPR63, CAPZA2, CBX4, DCAF8, PSMD7, ARHGAP20, DYNC1LI2, RREB1, PISD, STOX2, LAMP2, UBR3, P3H2, XPO7, EYA1, NLRX1, MYLK, ZNF691, ZBTB39, RSPO3,
PPP1R11, RUNDC3B, RAB9B, YTHDC1, MBNL2, ST8SIA3, GSTCD, DESI1, OSCP1, KIF5A, MED26, UBE4B, CLDN12, CPEB3, CPEB2, FUBP1, ATP7A, RIMKLB, ETFRF1, MKNK1, CDCA4, ARPP19, RASGEF1B, GHR, CACUL1,
FAM81A, SETD3, CLCN4, FBXW7, PLSCR4, AKT3, IRAK2, YOD1, TRIM35, ALOX12, SEPTIN2, WEE1, MEOX2, TVP23C, SGK1, SNRK, SRPRA, MIGA1, WBP11, PHF19, MYO5A, FERMT2, WNK3, LRRK1, ZNRF2,
RSBN1, RECK, ZHX3, IPO7, NOS1, SOBP, ODAPH, MYRIP, ACTR2, NISCH, PLPP1, EML6, IKBKB, GOLGA1, MTMR3, PLEKHA5, STYX, FBXO21, DDX3Y, VPS33B, LARGE2, MYB, ZNF449, PRRC2C, PRKAR2A,
HOXA10, TMEM255A, SYT4, WNT4, TSPYL2, C2orf42, KCNN4, ISLR, SLC13A3, B4GALT1, PDCD11, AKAP11, TARBP2, COL12A1, MAFK, PLXNA4, MAP2K1, DYRK1B, E2F7, GLS2, PTPRR, TLE4, BTRC, PLEKHA1, CCNT2,
GAREM1, ESRP2, NDP, HSPA4L, YWHAH, RBM24, LRP2, CYP26B1, STK38L, TM7SF3, DENND4A, IHH, CBFA2T3, FGF18, CDC42SE2, PIK3R1, HTR4, SETD1B, SNX16, HIGD1A, CDK5R1, TCAIM, PCGF5, PCDH9, TRAM1,
RAF1, SCOC, RBBP6, SOCS6, DDX3X, NEBL, ANO3, CNNM2, COBLL1, SYT3, PABIR2, DCTN5, FASN, HSPG2, RARB, UBQLNL, SYPL1, TBPL1, BPIFA1, PIP4P1, PAFAH1B2, STRADB, SCN8A, BDNF, SLC39A10,
SPEN, ELK4, GFAP, ATXN7L1, LURAP1, MYT1L, ATP13A3, FNTA, MOB3B, SLC12A2, NYNRIN, KIF5C, COL24A1, CC2D1B, USP3, TRABD2B, USP15, FAM91A1, ARL3, RELN, RNF125, SALL4, ZNF362, PAG1, ALAD,
FNIP2, SLC7A2, LRIG1, SESN1, HECTD4, VPS4A, SVEP1, PTPRD, TAB3, STXBP3, SLC9A8, GABARAPL1, PPM1A, TBC1D9, PPP6C, SLC4A4, PLRG1, PWWP2B, BAG5, PAQR3, NSG1, ZC2HC1A, SUCO, FAT4, GRM7,
ELMOD1, SYNDIG1, RASSF8, WWC1, ASNSD1, E2F3, TBP, SLC9A6, SPAG7, TRIP11, PDIK1L, KL, LMTK1, CEP85L, DPY19L4, NOTCH2, LRP6, TFAP2D, CASK, MAP3K21, SH3GL2, RNF138, CHD6, ETNK1, HMGA1,
SEMA6D, RAB9A, ZCCHC3, LRP1B, SERBP1, SLC41A2, USP42, GRAMD2B, EIF4B, UBE2J1, TMEM33, ARL2, SSR1, SEH1L, SPTBN2, LRRFIP2, MIPOL1, DNAJB4, AGPAT3, OTOGL, EIF3A, CASR, PFKFB4, GCC2, ARPP21,
PNISR, TGFBR3, RAD23B, HOXC8, SEMA3A, SEMA3D, RBMS1, MINDY2, PTCH1, PDK4, SNCG, PCDH17, AMOTL1, ZNF654, SYS1, M6PR, AXIN2, FGF7, LATS2, ESPN, RAP2C, ATG14, ZBTB44, ZBTB46, PPFIA2,
RNF217, RCOR3, FLT3, EIF2B5, ZSWIM3, CERT1, PDCD6IP, UBN2, ITGA2, PHACTR2, AMER1, NAPEPLD, USP19, SMIM13, COPS2, PCBP4, SKI, PCMT1, ZNRF3, ACOX1, PHC3, HTR2A, PAPPA, SPTLC1, KCTD8,
EGLN1, DYRK2, CLCN5, HEPHL1, CRIM1, RIPOR2, GLUD1, MN1, KALRN, PPM1D, PANK1, YAP1, PTHLH, RORA, KPNA3, SYTL2, AKAP12, GNAI3, COG5, PNPLA6, KRTAP11-1, JARID2, IL15, CSRNP1, GNA12,
G0S2, ACVR2B, PTPN3, GATAD2B, SCAI, UBE2Q1, TLK1, PLPP3, ADAMTSL3, SLC30A4, ZDHHC14, VEGFD, AGK, RAB11FIP2, C1QL3, COP1, ASPNAT, CCDC178, UNC5B, ADGRL2, SOS2, AEBP2, UBL3, CMC4, EPB41L4B,
SCAF11, GOLT1B, CDC27, KCTD1, EN2, FNDC3B, EVI5, DCP1A, CYLD, SELENOI, BCL7A, CDC42, RNF41, CD163, ADAMTS5, SOX6, TVP23B, HCN1, PPIL4, ACSL4, DENND2C, CHIC1, YWHAQ, TPPP3, GPN1,
MAP3K13, FZD6, CDC23, TCF3, PYM1, G2E3, IRS1, ANKRD34C, NUP50, ENAH, ZCCHC2, MON1B, TSPAN5, SLC1A2, AHCYL2, FCHSD2, RFLNB, BFAR, AP2A1, AK4, ARHGEF9, ARMCX2, EYA4, FAM110C, PRPS2,
NAA15, TNRC6B, RNF213, CHORDC1, GPATCH8, TMEM41B, AMOT, CRKL, LRRC15, ZNF367, KANK1, DCAF10, RPS6KA3, SEMA5B, LITAF, NCOR2, SPOCK3, IDH3A, CUL2, CARM1, KBTBD2, WAPL, LRRN3, HAPSTR1, SWAP70,
TMCC1, CMPK1, DSEL, LRIG2, FGF9, WSB1, LCORL, HECTD1, DCUN1D4, MARCHF5, LMAN2L, MNT, ZBTB9, TRANK1, UNC80, SIDT2, TUBA1A, TAF7L, GRB10, GALNT1, DZIP1, SINHCAF, VAMP1, ATP1B4, RTN4,
SUZ12, PTPRM, ANKIB1, KCNAB1, RNF183, UBE4A, NBR1, GORASP2, CHAC1, MARCHF4, BORCS6, BTLA, CD164, ZMAT3, CCDC88C, CCND1, PCDHAC2, PCDHAC1, PABIR1, UBXN10, MAP3K20, PCDHA10, PCDHA11, PCDHA12, PCDHA13,
ENTPD7, NUP210, DLL1, ARHGAP42, SMAD5, ZKSCAN1, AGO4, SLC24A1, STARD13, CDC14B, DENND6A, CHD2, HAS2, IRS2, PID1, ZBTB41, BACE1, TRIM36, SORT1, PCDHA2, PCDHA3, PCDHA1, PCDHA6, PCDHA7, PCDHA4,
PCDHA5, PCDHA8, PCDHA9, NXPE3, EXOC3L2, ADORA2A, SH2D2A, STX17, PHIP, FKBP1A, RIF1, TRAK1, IST1, SIAH1, VPS26C, DCAF5, ESRP1, IL10RA, HMGA2, CHD7, SLC35B2, PAX7, PEX5, PI4K2B, BMPR1A,
MYLK4, FRYL, WWP1, CAMSAP1, RICTOR, ZC3H6, GALNT7, SLC25A22, NRG1, ZNF518B, ABCF1, GAN, MOCS1, CHRNE, PRSS12, CAPN6, PDK3, CHP1, FAM135A, TTC14, RNF111, FOXO1, PRKG1, SCN3A, SYNRG,
PLA2G15, CNOT6L, TACC1, FGFR1, DCUN1D5, MAMSTR, EDAR, HNRNPA2B1, PRPF38A, CNIH3, MYADM, SNX33, POM121, C11orf68, CCDC28A, SFXN1, EDA, ARL5B, LCA5, TRIM37, NAA25, PIP4K2C, ANKRD13B, KCNK15, SMURF2,
CSMD1, PLAGL1, POM121C, CCDC126, POP4, TAF15, SRPK1, RAD9A, ZNF275, ABL2, CNTNAP1, COPS7B, RUNX1T1, KPNA4, PURA, CD69, PNRC2, DRP2, ZBTB43, PDIA6, RTL3, FAM133B, IGF2R, TLL1, C8orf58,
KRTAP4-4, GABPA, VAMP8, ESRRA, UNC13A, NXPH1, FHIP2A, IRF4, CSDE1, ANLN, KDR, CDC42EP2, MAP4, ZNF423, OCRL, INSR, IRF2BP1, CDC25A, STK38, DLL4, DIXDC1, WDR82, MYBL1, MTFR1L, GTF2H5,
FCHSD1, BAG4, USP31, HMBOX1, SNX13, ZBTB33, PRKAB2, SLC25A43, ATG9A, NFE2L1, THUMPD1, SRP72, OTUD4, PDPR, DENND1B, ZDHHC22, SOWAHC, SLITRK6, TLCD2, IPPK, PPT2, SFXN3, TTL, PPP2R5C, ISOC1,
ARHGAP5, CREBZF, PRR11, ATP2B3, RAB3D, SHROOM3, ZFHX4, HPSE2, LHFPL4, RAB40B, KIAA1549, ACVR2A, PBX3, VAMP7, FSD1, GLCE, ESRRG, FOSL1, SUMO3, KCNQ5, GGA3, PAM, KBTBD4, PCM1, SHOC2,
SMYD4, PLXNA2, PARD6B, C1orf226, DOLPP1, KATNB1, MLH3, MBD1, PHLPP2, PPM1H, DNAL1, HOXA3, CSRNP2, BCL2L2, PDCD4, ANGEL1, SETD6, ANKRD34A, ARHGAP35, MAPRE1, CAMKV, SYNJ1, VTI1A, DRD1, ABTB2,
TBC1D2B, PLXNB1, ADAMTS1, MIB1, LAMTOR3, SCN4B, EPHA1, TASP1, GRK2, CTDSPL, ENTREP3, RASSF5, PARM1, CRTC3, TRIM66, WASL, NFATC3, ASB7, TEX19, SLC24A3, CDC25B, PIEZO1, QKI, TMEM245, SOX5,
CXCL10, EIF4E, RBM20, ADNP2, UBFD1, MMD, RPRD2, TMEM87B, NFRKB, ADAMTS18, BSDC1, DNAJA2, CCDC85C, FYRD1, HOXC11, TGIF2, HNRNPA1, AGAP3, WNT7A, NOL4L, TIMM10B, OTX1, NF1, LIPE, NAV1,
ZYX, C2orf72, PIM1, SLC4A7, MAPK1IP1L, KIF3B, CTNNBIP1, RASL12, IRF2BPL, TMEM121B, MAP3K4, LAMC1, ATF7IP2, HTRA2, ABI2, PMM1, TBC1D20, AP1S3, SLC43A1, NR2C2, ELMO2, C5orf63, REXO1, PPP2R1A, CDV3,
RNF144B, FBXO17, SOS1, TMEM178B, HDGF, OGT, PIK3C2A, GPAT4, XPR1, TOMM20, SNX1, CCNJL, HPCAL4, ARHGDIA, POU2F1, BHLHE41, LY6E, ACSL1, AHNAK2, BTG2, ZNF831, TEAD1, FAM219A, TMEM250, NKD1,
MYO1C, PUF60, STXBP1, FRY, CAB39, SLC4A8, ITGA10, TMEM135, RIC8A, SUPT16H, SMAD3, TXNIP, JPH1, PAFAH1B1, ZNF532, PLEKHH1, MSL1, GPR153, CCNYL1, BCR, SMAP2, CARD10, RHOBTB2, MTMR4, TBL1XR1,
PODXL, SAMD4A, PLCD1, FGF1, RELT, COPS7A, EXTL3, PURB, TMEM248, KHNYN, ZC3H11A, ZNF436, GPR88, PDAP1, MIDEAS, ARMH3, CCN4, RAB43, KCNC4, ATP2B2, ADGRL1, DCAF7, WDR47, ADGRA2, VPS37C,
BPTF, ZNF697, SLC6A4, PAK2, SEPTIN11, TFAP4, AMMECR1, DIAPH1, CNKSR2, KIF1B, ELL, FBXO27, HIPK2, NRARP, SMYD5, TMEM154, FZD4, VAT1, RBMS3, CCND2, SMPD1, IGF1, PHLDA3, SLC5A3, MED1,
SYDE1, CLDN2, NCKIPSD, FBXO10, NLGN1, EMX1, DNAJC16, DMTN, EZH1, ERLIN2, ABCG4, CNN1, ARHGAP32, RNF43, MAK, ANKS1A, SPRYD3, MAP7, PPP6R2, TMEM87A, AMIGO3, FAM199X, DDX54, LCOR, SFTPB,
ASPH, RAB4B, CAPRIN1, CLOCK, PHF20, USP12, WNT5B, TNFAIP1, KSR1, SBNO1, SLC22A17, TXLNG, PTPRJ, CYB561A3, RANBP3, CCND3, USP2, NFS1, KIF1C, SPSB4, PELI2, NRP2, PEDS1-UBE2V1, GIT1, NCS1,
MAP3K9, BACH2, TSC22D3, SNTB2, UBE2V1, APLN, ARFGAP2, STXBP5, DLST, HOXC13, CDCA7L, CPD, EGLN2, CX3CL1, RAPGEF2, RIMS3, MMP24, SLC39A9, NUAK1, ADGRB1, CDS2, STX1A, MAP1A, EPB41L1, ZFHX3,
SPRED1, ACTR1A, ERG28, PRKCD, TFEC, ZNF609, STIM1, FBXL20, RAB8B, RETREG2, CACNB1, BAZ2A, PPM1E, IGF1R, PIM3, USP14, TXN2, ATP6V1B2, SHROOM4, KLC2, PPIH, CLUH, KCNJ11, MINK1, RASSF2,
UQCC1, GSE1, CNIH2, GRIN1, PPP1R3F, ELL2, ETV1, IL2RB, SENP5, DICER1, PPFIA3, VMA21, CRACR2B, ALX4, SLC36A1, CALU, NECTIN1, TYRO3, CREB5, ERC2, ISY1-RAB43, LDOC1, RUBCN, TFCP2L1, LYPLA2,
U2SURP, KMT2C, SCMH1, UBAP1, PTCH2, AFF4, IP6K1, GATAD2A, DHDDS, IPO9, EXOC5, CDK12, UNG, PAK5, CREBRF, HR, CALM1, LMOD1, GRK3, LIMS1, DEF8, GIGYF1, TRIP10, RAPGEF1, BAIAP2,
GABRE, VAPB, XPO4, EFNB2, LUZP1, GTPBP1, VAV2, CTIF, TNFSF9, CHD9, SESTD1, BCL9L, PI4KB, KLHL15, INSYN2A, FADS6, RAPGEFL1, SIDT1, FBXO33, FRS2, ZFAND5, PKDCC, SLC35A4, NUFIP2, KPNA1,
CHD5, A1CF, SH3BGRL2, KMT2A, TMEM170B, RGMA, GPC6, SPRY4, ATXN7L3, ZER1, CRAMP1, KLHL18, GNA13, DHTKD1, CEP68, MLLT6, WSCD1, FURIN, KY, SLC7A1, LIN28A, ATG13, OSTM1, ATXN1L, AGO1,
NPAS3, PGM2L1, STRBP, WDTC1, TSPAN9, PSKH1, KRAS, IL36RN, STRN, LRRC58, HMGXB4, TAOK1, ILDR2, UTP25, TRAF3, NMNAT2, KCNE4, DEDD, RNF24, PSME3, BCL2, ZC3H12B, FKBP5, CBX5, CEP350,
AMMECR1L, CTDSP2, BICDL1, AREL1, NUCB1, SPRY3, ZNF652, ANKRD33B, ARL10, UHMK1, EIF5A2, CCDC6, SESN2, PRTG, KCNJ2, NECTIN2, CASKIN1, FHDC1, TET3, PTGR3, SIX4, FOXK1, TNPO1, NFIC, CLEC16A,
AGFG2, PRELP, YIPF6, CLSPN, PHF21A, PAX2, RAB11FIP5, TRIM2, ZNF629, FOXP2, TFDP2, CLASP1, CASZ1, ACACA, ARHGAP26, NEURL1B, SUSD6, CACNA1E, LDLRAD4, TSC1, ANKRD40, RLIM, HTR2C, TRAF6, DLGAP2,
NDOR1, LPP, ATXN7L3B, KMT2D, FIGNL2, ONECUT2, SGCD, MRAS, CDK6
